guanine metabolic process
Rattus norvegicus, Gene Ontology annotations

The chemical reactions and pathways involving guanine, 2-amino-6-hydroxypurine, a purine that is one of the five main bases found in nucleic acids and a component of a number of phosphorylated guanosine derivatives whose metabolic or regulatory functions are important.

Identifier: GO:0046098
Synonyms: guanine metabolism
Parent terms: is a purine nucleobase metabolic process
Child terms with annotated genes: guanine catabolic process (4); guanine biosynthetic process (1)
Aspect: biological process
Evidence codes: IMP mutant phenotype

Genes annotated directly (1):
- Kdm1a (lysine demethylase 1A): involved in, IMP PMID:20418916

Further genes annotated to more specific terms (5):
Gda Hprt1 Urad Urah Xdh
